KLF5
Homo sapiens, Harmonizome dataset JASPAR Predicted Transcription Factor Targets

Kruppel-like factor 5 (intestinal). This gene encodes a member of the Kruppel-like factor subfamily of zinc finger proteins. The encoded protein is a transcriptional activator that binds directly to a specific recognition motif in the promoters of target genes. This protein acts downstream of multiple different signaling pathways and is regulated by post-translational modification. It may participate in both promoting and suppressing cell proliferation. Expression of this gene may be changed in a variety of different cancers and in cardiovascular disease. Alternative splicing results in multiple transcript variants. [provided by RefSeq, Nov 2013] (NCBI Entrez Gene Database, 688)

Link: http://www.ncbi.nlm.nih.gov/gene/688
Set type: transcription factor
Association: target gene-transcription factor associations predicted using known transcription factor binding site motifs
Measurement: association by computational motif search

Genes (1438):
AAAS, AAMDC, AARS1, ABCC8, ABCD1, ABCG1, ABHD6, ABR, ABTB1, ACAA1, ACACA, ACBD4, ACE, ACP5, ACTB, ACTG1, ACTN1, ACTR3B, ACVR1, ACVR2B, ACY3, ADAM33, ADAMTS10, ADAMTSL5, ADCY6,
ADCY9, ADCYAP1R1, ADISSP, ADM2, ADRA1B, AGAP7P, AGER, AGPAT2, AHSA2P, AIF1L, AIG1, AK7, AKAP8, ALDH1A3, ALDH3B1, ALKBH7, ALOX15B, ALS2CL, AMBRA1, AMZ2, ANGPTL4, ANKRD12, ANKRD28, ANKRD30B, ANKRD33B,
ANKRD50, ANKRD52, ANXA2, AP3D1, AP4B1, APBB2, APEH, APOA4, APRT, ARHGAP23, ARHGDIA, ARHGEF25, ARHGEF40, ARID3A, ARID3B, ARIH2, ARL5B, ARNT, ARPC1A, ARSD, ASAP3, ASB6, ASGR2, ASH1L, ASL,
ASMTL, ASPG, ASPHD1, ATAD3A, ATE1, ATG4D, ATL3, ATP11B, ATP13A1, ATP1B1, ATP5F1B, ATP5F1D, ATP5IF1, ATP5MF, ATP5MF-PTCD1, ATP6V1C2, ATP6V1E1, ATXN7L3, AVL9, AXIN2, B3GAT1, B4GALNT4, B4GALT4, B4GALT7, B9D2,
BAIAP2, BAK1, BANP, BAP1, BARX1, BAZ1B, BBC3, BBLN, BCAP29, BCAP31, BCL2, BCL3, BCL7A, BCL7B, BEX3, BIRC5, BIRC7, BLTP3B, BNIP3, BPTF, BRAP, BRD3, BRDT, BRF2, BRI3,
BRK1, BRMS1L, BRSK2, BSG, C11orf24, C14orf93, C17orf107, C19orf47, C1GALT1C1, C5orf15, C8orf33, C8orf82, CACNA1H, CACNG8, CAMK2G, CAP1, CAPN5, CAPRIN2, CAPZB, CARHSP1, CARMIL2, CARS2, CASC3, CASP9, CAVIN1,
CBFA2T2, CBFA2T3, CBFB, CBS, CBX7, CCAR1, CCDC107, CCDC112, CCDC12, CCDC122, CCDC124, CCDC142, CCDC144NL, CCDC42, CCDC78, CCDC85C, CCHCR1, CCL25, CCND3, CCNE1, CCNE2, CCNF, CCNK, CCNQ, CCNY,
CCSER2, CCT4, CCT6A, CD276, CD40, CDAN1, CDC14A, CDC23, CDC25B, CDC42, CDC42BPB, CDH15, CDIP1, CDK11A, CDK11B, CDK12, CDK5R1, CDKN1C, CDKN2D, CDR2L, CDYL, CELA3B, CELF4, CELF6, CENPL,
CEP112, CEP170B, CFAP20, CFAP36, CFAP96, CGAS, CHAMP1, CHCHD7, CHD5, CHID1, CHKB, CHRNA6, CHST15, CIAO3, CIC, CINP, CISH, CITED2, CKAP4, CLCF1, CLDN23, CLDN7, CLIC3, CLK2, CLK4,
CLMN, CLN8, CLNS1A, CLP1, CMIP, CMTM3, CMTM7, CNKSR3, CNNM3, CNOT6, CNTNAP3, CNTNAP3B, COASY, COBL, COG1, COL11A2, COL6A1, COL6A2, COL9A2, COL9A3, COPZ1, COQ6, CORO7, CORO7-PAM16, COTL1,
COX20, COX4I2, COX7B, CPAP, CPNE1, CPNE7, CPSF2, CPSF7, CPT1A, CRACR2A, CREBBP, CRELD1, CRIP2, CSE1L, CSNK1G1, CSNK2A2, CSRNP2, CST3, CTCFL, CTHRC1, CTNNA1, CTNNA2, CTNNBIP1, CTNND1, CTNND2,
CTNS, CTSB, CTSZ, CTXN1, CXCL12, CXCR4, CYC1, CYP24A1, CYP2F1, CYRIA, CYS1, DAG1, DALRD3, DBNDD2, DCAF15, DCLRE1A, DCP1A, DCPS, DDHD1, DDRGK1, DDT, DDX39B, DDX42, DEAF1, DENND2C,
DENND6B, DGAT1, DGKQ, DHDDS, DHPS, DHX30, DHX34, DHX37, DIDO1, DIO3, DIP2B, DIP2C, DIRAS1, DIS3L, DKK3, DLGAP1, DLGAP4, DLK2, DMAC1, DMKN, DMRTC1, DNAAF9, DNAJA3, DNAJC16, DNAJC22,
DNMT3L, DNPEP, DOCK8, DPP10, DPP8, DPP9, DPYSL4, DRC3, DRC8, DRC9, DRD2, DRG1, DTNB, DUSP6, DUSP7, DUSP8, DUX4, DUX4L2, DUX4L3, DUX4L4, DUX4L5, DUX4L6, DUX4L7, DUX4L8, DYRK1A,
E2F1, E4F1, EBF4, ECE1, EDN3, EEF1A2, EEF1AKMT2, EEFSEC, EFNA1, EGLN2, EGR3, EHBP1L1, EHD1, EIF2AK1, EIF2S2, EIF3G, EIF4A3, EIF4E1B, EIF4E3, EIF4G1, ELF4, ELFN2, ELMO3, ELP6, EML2,
EMX1, ENAH, ENDOG, ENOPH1, ENPP1, EOLA2, EP400, EPHA8, EPHX3, EPRS1, ERF, ESPL1, ESPN, ESPNL, EXOC3L2, EXTL3, EYA3, EZH2, EZR, FADS6, FAHD1, FAM110B, FAM120C, FAM153A, FAM153CP,
FAM177A1, FAM217B, FAM222B, FAM50A, FAM78A, FARP1, FASN, FASTKD1, FBLIM1, FBLN5, FBXL13, FBXL19, FBXL4, FBXO11, FBXO3, FBXO33, FBXO46, FBXO7, FBXW5, FCHO1, FERMT2, FERMT3, FGF8, FGFRL1, FHL1,
FHOD3, FKBP4, FKBPL, FLCN, FLJ22184, FLNC, FLT3LG, FLT4, FOXJ2, FOXO1, FOXO3, FPGS, FRAT1, FRAT2, FRS2, FSTL3, FTSJ1, FUT5, FUT6, FXR2, FZD10, FZD4, GABARAPL1, GABRG3, GADD45B,
GADD45G, GALE, GALNT10, GALNT6, GALNT9, GAPDH, GAREM2, GARIN6, GARRE1, GAS7, GATD1, GDE1, GDF11, GDI1, GDPD5, GGCX, GINS4, GIT2, GJB2, GJB6, GLI1, GLI3, GLI4, GLUD1, GMPR2,
GNA11, GNA15, GNB2, GNG13, GNG3, GOLPH3, GP1BB, GPATCH1, GPC1, GPCPD1, GPD2, GPIHBP1, GPKOW, GPR137, GPR155, GPR161, GPRIN2, GPS1, GRAMD4, GRTP1, GSDMD, GSE1, GSPT1, GSTZ1, GTF2B,
GTF2H4, GTF3C4, H2BC17, H3C14, H3C15, HAPSTR1, HAUS4, HBM, HDAC11, HDAC5, HDGFL2, HDLBP, HEATR3, HELZ2, HES6, HEY1, HIC2, HIF3A, HILPDA, HIP1, HIP1R, HIVEP1, HLA-E, HM13, HMG20B,
HMGA1, HNRNPAB, HNRNPC, HNRNPDL, HNRNPF, HOOK1, HOOK2, HPCA, HPSE, HRH3, HS6ST1, HSD11B2, HSP90B1, HSPA1A, HSPA8, HSPA9, HSPB9, HSPG2, HTT, HUNK, HYAL1, HYAL3, ICMT, ICOSLG, IFNGR2,
IFNL2, IFNLR1, IFT25, IFT81, IGF2R, IGFBP4, IGSF8, IHH, IL10RA, IL3RA, IL4, ILKAP, INCENP, INF2, ING5, INHBB, INO80, INPP5A, INSR, INTS3, INTS4, INTS5, IQGAP1, IQUB, IRAK2,
IRF2BP2, IRF7, IRS2, IRX3, ISCA2, ISL2, ISLR2, ISM1, ITGA2, ITGB2, ITIH5, ITPK1, ITPR3, ITPRIPL1, ITSN2, IVD, JADE2, JAK1, JOSD1, JSRP1, JUNB, KANK3, KANSL1, KASH5, KAT6A,
KAT6B, KAT8, KATNB1, KCNC1, KCNC4, KCNH2, KCNH3, KCNH6, KCNIP1, KCNIP2, KCNJ11, KCNJ14, KCNK13, KCNK2, KCNMB4, KCNQ1, KCNQ4, KDELR2, KDM2A, KEAP1, KHDRBS3, KHNYN, KIAA0319L, KIDINS220, KIF16B,
KIF1A, KIF27, KISS1R, KLF11, KLF12, KLF16, KLF3, KLHDC4, KLHL10, KLHL21, KLHL32, KLRG2, KMT5A, KRAS, KRT17, KTN1, KXD1, L1CAM, LAMA5, LAMC1, LAMTOR2, LBR, LCOR, LDOC1, LFNG,
LHX4, LILRB5, LIN54, LINC00482, LINC02693, LINC02875, LMAN2, LMBR1, LMBR1L, LMF2, LMNB1, LOXL3, LPAR2, LRP8, LRR1, LRRC10B, LRRC14, LRRC20, LRRC32, LRRC37A3, LRRC37B, LRRC42, LRRC75B, LRRC8A, LRRC8E,
LRRFIP1, LSM11, LSM5, LTBP3, LUC7L3, LZTS2, MAB21L4, MACF1, MACIR, MAF1, MAFK, MAGEA11, MAN1C1, MAOA, MAP3K10, MAP3K21, MAPK15, MAPK9, MARCKSL1, MATK, MAZ, MBD5, MCM7, MCOLN2, MCUR1,
MDM2, MDN1, MEAF6, MED13L, MED16, MED6, MEF2D, MEIOB, MEIS2, METRNL, METTL17, METTL23, METTL26, MFN1, MFSD11, MFSD12, MFSD6, MGAT4A, MGAT4B, MICALL2, MICU1, MICU3, MIEF2, MIEN1, MIGA2,
MIIP, MMD2, MME, MMGT1, MMP17, MMP23B, MMP25, MOAP1, MOB3C, MOGS, MORC3, MPHOSPH6, MRPL28, MRPL38, MRPS6, MS4A12, MSI2, MSL1, MST1R, MSTO1, MTA2, MTDH, MTERF3, MTMR1, MTMR11,
MTUS1, MVB12B, MXD3, MXD4, MXI1, MYADM, MYB, MYBL2, MYCBPAP, MYH7, MYL10, MYL6, MYL7, MYLK, MYPOP, MZT2A, NAA40, NAB2, NABP2, NAMPT, NANOG, NANOGNB, NANOS1, NAT14, NBL1,
NCAPH2, NCOA6, NCOR1, NDRG2, NDUFAF3, NDUFB1, NDUFS1, NECAB2, NECAB3, NECTIN2, NEDD4L, NEK7, NELFB, NELL1, NETO1, NETO2, NF2, NFATC1, NFIB, NFIC, NFX1, NFYB, NGDN, NGFR, NHSL3,
NIBAN2, NICOL1, NIP7, NIPA1, NIPA2, NIPAL3, NKX6-2, NLE1, NLRC3, NLRP2, NMRK1, NMRK2, NMT2, NOL4L, NOP10, NOTCH3, NOVA1, NPC1, NPC1L1, NPC2, NPHP3, NPR3, NPRL3, NPTX1, NR2C2AP,
NR2F6, NR3C1, NREP, NRG3, NSD2, NSD3, NSF, NSG1, NSRP1, NSUN6, NT5DC2, NUDT7, NUDT8, NUMBL, NUP50, NUP98, NUTM1, NWD1, OASL, OCEL1, ODC1, ODF2, OGFOD2, OLFM2, OLFML2A,
OLIG3, OPRK1, OPRL1, OSTF1, OSTM1, OTX1, OVOL1, OXGR1, OXT, P2RX3, P2RY2, P3H3, PABIR2, PABPC1, PACS2, PAOX, PASD1, PAXIP1, PCBP4, PCMT1, PCNA, PCNX4, PCSK1N, PDCL3, PDE6G,
PDF, PDLIM3, PDLIM5, PDP1, PDPK1, PEAR1, PFAS, PFKP, PFN1, PGAM5, PHACTR3, PHF21A, PHKA1, PHLDA2, PHPT1, PHRF1, PICALM, PIGL, PIK3R4, PIP5K1C, PITHD1, PITPNM1, PKIG, PLA2G12A, PLAG1,
PLBD2, PLCB4, PLCD3, PLD2, PLEC, PLEKHG4, PLEKHM1, PLEKHM2, PLPP2, PLXNA3, PMM1, PNPO, POLR2A, POLR2B, POLR2E, POLR2F, POLR2G, POLR3A, POLR3H, PPA2, PPARD, PPIA, PPIE, PPM1G, PPP1R15B,
PPP1R16A, PPP1R1B, PPP1R26, PPP2R3B, PPP2R5C, PPP2R5D, PPP6R1, PRICKLE1, PRICKLE4, PRKACA, PRKAG2, PRKCSH, PROCA1, PRP4K, PRPF3, PRPSAP1, PRPSAP2, PRR5, PRRC2A, PRRG3, PRRT1, PRSS21, PRSS27, PRSS57, PSMB2,
PSMB6, PSMD2, PSME4, PSMG2, PSMG3, PTAR1, PTBP3, PTCH1, PTCH2, PTCHD1, PTGER1, PTGES3, PTPMT1, PTPN11, PTPN12, PTPN5, PTPRU, PUF60, PUS1, PUSL1, PXDC1, PYGB, PYGL, QSOX2, R3HDM1,
R3HDM4, RAB11FIP1, RAB13, RAB21, RAB22A, RAB2A, RAB39A, RAB40C, RAB43, RAB5C, RABEPK, RAD17, RAD51, RAD51B, RAD54L, RAE1, RALGDS, RALGPS1, RANBP6, RAP1GAP, RAP1GDS1, RAPGEF1, RAPGEF5, RASA4, RASGEF1B,
RASGRP2, RASSF3, RAX2, RBBP4, RBFA, RBM12, RBM38, RBM6, RBP5, RBPJ, RCC1L, RCC2, RDH10, RELB, REPS2, RFESD, RFPL2, RFPL3, RFX3, RGL2, RGS20, RHOG, RIBC2, RIC1, RILPL1,
RILPL2, RIMKLB, RIMS2, RIOX2, RIPPLY3, RLF, RMI1, RND2, RNF114, RNF138, RNF157, RNF185, RNF19A, RNF38, RNF4, RNF41, RNH1, RNPC3, ROCK2, ROM1, RP2, RPH3A, RPL11, RPL18A, RPL27A,
RPL35, RPL36, RPL7, RPL7A, RPL7L1, RPLP0, RPP38-DT, RPRML, RPS15, RPS16, RPS6KA1, RPS6KA2, RPS6KA5, RPTOR, RRAS2, RREB1, RRM2, RRM2B, RS1, RSF1, RSPO4, RTL4, RTN2, RUNDC3A, RUSC1,
RXRA, S100A11, SAAL1, SAC3D1, SAMD12, SAMD14, SAMD4A, SARAF, SBSPON, SCGB3A1, SCRIB, SDE2, SEC14L4, SEL1L3, SELENON, SELENOW, SENP5, SERF2, SERINC5, SERPINB5, SETX, SEZ6L2, SF3B6, SFPQ, SGSM3,
SH2D4B, SHANK2, SHC1, SHE, SHOX2, SHROOM2, SIGIRR, SIMC1, SIRAL2, SKI, SKIL, SLC12A4, SLC12A7, SLC16A3, SLC17A7, SLC22A16, SLC23A2, SLC25A16, SLC25A23, SLC25A6, SLC26A1, SLC28A3, SLC29A1, SLC2A3, SLC2A4RG,
SLC30A1, SLC33A1, SLC35G5, SLC3A1, SLC43A2, SLC5A3, SLC61A1, SLC66A1, SLC66A3, SLC6A3, SLC75A1, SLC9A3, SLCO5A1, SLITRK4, SLK, SLX4, SMAD9, SMARCA4, SMG1, SMOX, SMPDL3B, SNAPIN, SNF8, SNRNP25, SNRNP35,
SNRPC, SNRPD1, SNX15, SNX22, SNX29, SNX30, SNX6, SOCS2, SOX11, SOX12, SOX8, SPECC1L, SPIB, SPINT2, SPIRE1, SPIRE2, SPMAP2, SPRED1, SPRED2, SPRY1, SPSB1, SPSB3, SQSTM1, SRARP, SRCIN1,
SRMS, SRRM4, SSBP3, SSRP1, SSX2, SSX2B, SSX3, SSX4, SSX4B, SSX5, ST20, ST3GAL4, ST6GAL2, ST6GALNAC6, ST8SIA5, STAC, STAU2, STIL, STK17B, STK3, STN1, STPG1, STX12, STX1B, STXBP2,
SUB1, SUGP1, SULT1B1, SULT4A1, SUPT5H, SV2C, SWAP70, SYCE2, SYDE1, SYNCRIP, SYNDIG1L, SYNGR2, SYNM, SYT14, TAB1, TAF15, TAF1C, TAF2, TAF8, TARBP2, TARDBP, TARS3, TATDN3, TBC1D10A, TBC1D12,
TBC1D13, TBC1D5, TBKBP1, TBL1XR1, TBXA2R, TC2N, TCAF2, TCEA2, TCEA3, TCF23, TCF3, TCF7L2, TCP11, TEAD1, TEAD4, TEC, TECPR2, TECR, TEDC1, TEF, TENT5B, TESC, TEX101, TEX2, TFDP2,
TFE3, TGIF1, THAP8, THEMIS2, TINF2, TLCD1, TLE5, TLK2, TM4SF19, TMEM102, TMEM121B, TMEM131L, TMEM132E, TMEM143, TMEM176A, TMEM179, TMEM184A, TMEM184B, TMEM201, TMEM221, TMEM253, TMEM37, TMEM59L, TMEM74, TMEM74B,
TMEM87B, TMSB15A, TMSB4X, TMSB4XP8, TMUB2, TNFRSF14, TNFRSF18, TNFRSF1B, TNFRSF25, TNK2, TNNT3, TNPO2, TNS2, TOX, TOX3, TP53I3, TPM3, TPSAB1, TPTE, TRADD, TRAF1, TRAF3, TRAK1, TRAPPC2L, TRIM14,
TRIM28, TRIM60, TRIM67, TRIOBP, TRIR, TRMT112, TRPC5, TRPV1, TSHZ3, TSLIG3C, TSPAN9, TSPO, TTC7B, TTI2, TTLL12, TUB, TUBB2A, TUBB4B, TUBB6, TXN2, TXNL4A, TYMS, UAP1L1, UBA2, UBA3,
UBE2J2, UBE2O, UBE2Z, UBE4B, UBQLN4, UBTF, UBXN6, UCKL1, UFSP1, UFSP2, UGCG, UHRF2, UIMC1, ULK2, UNC13D, URGCP-MRPS24, USH1G, USP12, USP16, USP18, USP2, USP34, USP4, USP42, UTP18,
VAMP1, VASP, VAT1, VAX1, VDAC2, VDAC3, VDR, VENTX, VMO1, VPS13A, VPS28, VPS37D, VPS9D1, VSTM1, VSX1, WASF2, WDR45, WDR45B, WDR47, WDR72, WDR74, WDR81, WDR82, WDR91, WDTC1,
WFDC3, WFDC5, WIPF1, WIPI1, WIZ, WWC3, XPO5, XRCC2, XRCC3, YEATS2, YIPF6, YWHAG, YWHAZ, YY1AP1, ZBED4, ZBTB16, ZBTB24, ZBTB44, ZBTB45, ZBTB6, ZBTB7A, ZBTB9, ZC3H4, ZCCHC9, ZFHX2,
ZFP28, ZFP3, ZFR2, ZFYVE19, ZFYVE28, ZMIZ2, ZMYND10, ZNF14, ZNF200, ZNF253, ZNF333, ZNF365, ZNF367, ZNF37A, ZNF414, ZNF44, ZNF480, ZNF493, ZNF497, ZNF503, ZNF514, ZNF516, ZNF564, ZNF568, ZNF57,
ZNF574, ZNF598, ZNF605, ZNF652, ZNF69, ZNF70, ZNF703, ZNF746, ZNF771, ZNF786, ZNF789, ZNF845, ZNHIT1
